microRNA set: Estrogen-receptor negative breast cancer
Species: Homo sapiens
Database: miEAA, MNDR precursor

microRNAs (1):
- hsa-mir-208b
